# 20067540-Table3

Organism: Homo sapiens
Source: Harmonizome dataset GeneSigDB Published Gene Signatures
Set type: PubMedID
Association: gene-PubMedID associations by PubMedID of publication reporting gene signature
Measurement: association by data aggregation

Genes (140):
ABTB2 ANXA3 ARID1B BCL2 BCL2A1 BCL2L1 BCL2L11 BCL6B BIRC3 BTG2 CAMK1 CAMK2D CARD6 CCL1 CCR1 CD28 CD38 CD40LG CD82 CDK6 CDKN2A CDKN2B CEBPD CRIM1 CRTAM
CSF1 CSF2 CSF2RB CTLA4 CXCL8 CXCR3 CXCR6 CYSLTR1 DGKA DPYSL2 DUSP2 DUSP4 EGR2 EGR3 ENPEP ETS2 FASLG FCER1G FES FGFR1 FOS FOXK2 FOXN3 FOXO1 FOXP3
FYB1 GADD45B GNG8 GPR174 GPR84 GRB2 GUCY1B1 H2AC11 HBEGF HIVEP3 HPGDS ICOS ID3 IER3 IFNG IGF2BP3 IKBKE IL18RAP IL1RN IL2RA INHBC INPP5A IRAK2 ITCH JAG2
JARID2 KDM5B KDM6B KLF13 KSR1 LAMP3 LAPTM4B LEF1 LGALS9 LRP12 MAP2K3 MED27 MSH3 NDN NFKBIA NKIRAS2 NR4A2 NR4A3 NRIP1 P2RY14 PBX4 PDE4D PHEX PHLDA1 PHLDA2
PIK3CG PIP5K1B PLAGL1 PPM1F PRKCA PTGER3 PTGS2 QSOX1 RANGAP1 RAP2C RASSF8 RCAN1 RGS18 RIT1 SOD2 SOX4 SSBP3 STAP1 STK17B SUPT3H TAF9B TANK TDG TFAM TK2
TLR2 TNFAIP3 TNFSF10 TNS3 TRAF1 TRAF4 TSPAN13 TSPAN4 TWIST1 XCL1 ZBED2 ZC3H12A ZFP36L1 ZFY ZNF542P

Study: PMID:20067540
Link: http://genesigdb.org/genesigdb/signaturedetail.jsp?signatureId=20067540-Table3
